Gene set: Epstein-Barr Virus Nuclear Antigens
Species: Homo sapiens
Database: Enrichr library PhenGenI Association 2021
Set type: genes mapped to variants associated with a trait
Resource: https://www.ncbi.nlm.nih.gov/gap/phegeni

Genes (11):
BTNL2, CD86, CMC1, EOMES, EVI5, HLA-DQA1, HLA-DRB1, HLA-DRB5, HLA-DRB9, IL2RA, ILDR1
